Organism: Mus musculus
Source: Gene Ontology annotations
Aspect: molecular function
Evidence codes: IDA direct assay

Genes annotated directly (1):
- Slc26a6 (solute carrier family 26, member 6): enables, IDA PMID:11459928; IDA PMID:12217875; IDA PMID:17151144

GO term: formate transmembrane transporter activity
Enables the transfer of formate from one side of a membrane to the other. Formate is also known as methanoate, the anion HCOO- derived from methanoic (formic) acid.
Identifier: GO:0015499
Synonyms: formate uptake permease activity
Parent terms: is a monocarboxylic acid transmembrane transporter activity
